microRNA set: ossification involved in bone remodeling (GO:0043932)
Species: Mus musculus
Database: miEAA, GO Annotations indirect mature

microRNAs (2):
- mmu-miR-143-3p
- mmu-miR-124-3p
